PAQR6
Homo sapiens, miEAA, miRTarBase mature

microRNAs (2):
- hsa-miR-26b-5p
- hsa-miR-335-5p
